Advanced bone age
Homo sapiens, Enrichr library DisGeNET

Set type: genes associated with a disease
Resource: https://www.disgenet.org

Genes (49):
GLI3 PPARG CANT1 TSHR GPC3 PRKAR1A DDOST B4GALT7 PTCH1 H19-ICR CAV1 FLNA AGPAT2 CHST3 H19 CYP11B1 NSD1 BSCL2 HSD3B2 KCNQ1 SHANK3 APC2 GPC4 KCNQ1OT1 EED
ALMS1 B3GAT3 INSR FOS LEPR H1-4 SETD2 CDKN1C XYLT1 MC2R MAP3K7 LHCGR POR NFIX CYP19A1 ARCN1 SUZ12 GPR101 PDE4D LEP PTH1R IGF2 MKRN3 EZH2
